# aphidicolin

Organism: Homo sapiens
Source: DSigDB
Evidence: PubChem bioassay activity

Targets (5):
- APP (amyloid beta precursor protein)
- ARRB1 (arrestin beta 1)
- JAK2 (Janus kinase 2)
- NR5A1 (nuclear receptor subfamily 5 group A member 1)
- TDP1 (tyrosyl-DNA phosphodiesterase 1): Potency 0.1041 uM; Potency 0.131 uM
